Gene list: ARHGEF10
Species: Homo sapiens
Database: Harmonizome dataset NURSA Protein-Protein Interactions
Description: Rho guanine nucleotide exchange factor (GEF) 10. This gene encodes a Rho guanine nucleotide exchange factor (GEF). Rho GEFs regulate the activity of small Rho GTPases by stimulating the exchange of guanine diphosphate (GDP) for guanine triphosphate (GTP) and may play a role in neural morphogenesis. Mutations in this gene are associated with slowed nerve conduction velocity (SNCV). Alternative splicing results in multiple transcript variants. [provided by RefSeq, Apr 2015] (NCBI Entrez Gene Database, 9639)
Link: http://www.ncbi.nlm.nih.gov/gene/9639
Set type: interacting protein
Association: protein-protein associations by co-occurrence of proteins in complexes recovered using IP-MS
Measurement: protein complex by immuno-precipitation followed by mass spectrometry

Genes (3):
ACTBL2, KDM3B, GAPVD1
